Organism: Mus musculus (genes given as human orthologs)
Source: Harmonizome dataset ENCODE Transcription Factor Binding Site Profiles
Set type: transcription factor binding site profile
Association: gene-transcription factor binding site profile associations by binding of transcription factor near transcription start site of gene in cell line
Measurement: transcription factor DNA-binding by ChIP-seq

Genes (2161):
VAMP8, WNK1, SAMD14, SLC66A1, NWD1, RXRA, MEF2A, WHAMM, RLIM, GNL3, IL1RAP, TPI1, NUDT4, BRD1, CEP85L, POMT2, USP12, PPP1R2, OTUD3, MRPS34, TOB1, PCBP2, POLR2B, PRKCE, C8orf82,
COQ10B, TARS3, PNRC2, TRIB1, TP53INP1, AKAP9, CDK2AP1, UBE2O, SLC22A15, PLEKHM3, GFUS, TLE5, E2F3, NR2F6, PANK3, NDFIP2, OSBPL3, PPP1CC, H1-0, DAAM1, SETD3, TLE4, PANK4, INTS2, HCN2,
LRRC73, CYB5B, ZBTB25, ORAI1, GCLM, LIN54, ZNF319, EPM2A, PLCL2, GORASP2, KIAA1549, SUPT16H, DNA2, CCDC85C, DENND6A, SEMA6B, GPX4, ZBTB48, PTPN2, LUZP1, PTPRA, NPHP3, NAA15, PTK2, TMEM191C,
FASN, SOCS5, SRGAP2, VTI1A, ZC3HAV1, RTN3, FBXW8, NUDT18, TRIM24, PRR12, CLIP2, DOP1A, PACSIN2, RABEP1, TBC1D7, KLHL17, AGAP3, TOP2B, CDK17, FBXO4, PKNOX1, NCK1, MAP7D1, TGFBR1, PURA,
LRRK1, KLHL36, IDH2, CNOT6L, EXTL3, EXOSC3, HPCA, SNN, SEMA4D, PROS1, DGCR2, TLNRD1, SAMD1, CCDC107, SH3KBP1, GFPT2, RPL36AL, ELAC1, MIR330, CCSAP, ATPAF1, PIH1D2, KDM3B, RAPGEFL1, DENND1A,
ZMYND11, KCP, PHLPP1, OXSM, NFKBIA, DSTYK, CELF5, FHDC1, CYP4F2, GDPGP1, CMTM4, ARF6, ZNF250, ALG5, UIMC1, MACF1, CBX1, ZBTB39, YIPF6, SAV1, TBC1D8, EML5, GSAP, CKAP4, RIOX1,
DICER1, MPRIP, DOCK10, STK26, DUSP10, PIP4K2B, CERS2, GFOD1, ELOVL6, TDRD3, SLCO3A1, WAPL, VCP, KCMF1, PGPEP1, MED12, ERP29, IRS2, BCL11A, DDHD2, EIF1B, UBE2A, EXOSC7, FBXL3, VPS54,
PRIMPOL, IARS2, NIBAN1, FGD6, C9orf40, MAPKAPK2, PBX3, DONSON, PKN2, ZC3HAV1L, TRIM11, ANAPC13, FAM53B, RNF19A, ERP44, RASAL2, BCL7C, BCORL1, CEP76, CASD1, SNRK, ZBTB42, PRCC, GPBP1, VAMP1,
PIM3, USP2, PCYT1A, TRIM8, ROMO1, GDPD5, ZNF318, CPEB3, SYNRG, EDEM1, TP53BP2, CDKN2A, PIK3CB, GSR, ATAD2, ULK2, HIP1R, SMPD1, CCSER2, TEAD3, MTFR1L, MAP4K5, RAMP1, IRF1, TBC1D1,
SLC25A36, HUS1, TMEM37, TM9SF3, PRDM2, IKBIP, ACTG1, YBX3, DNMBP, STIMATE, TIAL1, PEX11B, MMAA, GNPDA2, CEBPG, LTAP1, UBE2N, POLR3F, TAP1, C11orf68, HIPK1, C10orf88, ZNF346, FKBP5, B4GALT1,
ZNF395, RETREG2, SS18L1, AGFG1, FIG4, MPV17L2, RAB5B, H2BC9, GNA13, RUSC2, OSBPL2, CPEB2, DLG1, CCDC38, GSK3B, TRNP1, ADGRV1, KDM4B, RDH10, EP300, PUSL1, SOCS2, REST, SETD2, RHOA,
HMX2, HOXB13, SMAP1, NAIF1, ARL3, YLPM1, RNF11, GSTT1, TESMIN, PHETA2, ACSL1, LBR, PSEN2, UBE2E1, CA2, CASTOR1, AEBP2, TCEA2, PHLDA3, SPHK1, AHDC1, BCL7A, GLUD1, SMNDC1, YOD1,
MPC1, CHD1, KDELR1, CTU2, CLN6, SERINC5, AMD1P2, HMGB1, SNW1, RPPH1, IL6R, PAQR7, DYNLL1, MARK2, TMEM165, PREP, EBF4, UAP1L1, FOXO1, KHDRBS1, PSMB8, AFF4, CEMIP2, TNRC6C, H4C1,
PTPMT1, RSPH3, MAP3K20, COPZ1, MSL2, FOXO3, GALR3, TSLIG1, LDLRAD4, FNTA, CLCN4, H2BC1, ZDHHC21, RBM27, TMEM158, FANCM, FBXL17, KANSL1L, ASPM, NFYB, CPNE2, SMAD7, DCBLD1, CEP350, SMAD6,
AMDHD1, PTP4A2, RAD54L2, CDK5R1, CPSF7, H2AC4, ACVR1B, PPP3CA, ZBTB7A, TRAPPC8, DEDD, CHPF, FBXO44, MAD2L1, PPP2R3C, TSEN34, HNRNPU, YPEL3, E2F7, DUSP7, ROCK2, NOC4L, KMT2B, GLRX5, HNRNPH3,
PDP1, CSNK1E, WDR5, RNF215, ITPKB, CEPT1, CERT1, NOTCH2, RPL7, N4BP1, RGS10, PTPRJ, SMARCD2, EFHD2, DRAM2, HERC2, TMF1, GLS, RTN4, IL17RA, SOX12, EPM2AIP1, RAC1, RAB31, MCOLN1,
ATAD2B, SDC3, DOCK11, REPS1, CDKL5, MYO6, UCK2, BCL9, ZCCHC8, RING1, TASOR, CCND2, TMEM198, LLGL2, LY75, INPP5F, ATL1, EEF2KMT, CLCC1, ADAMTS3, MAP2K3, NENF, STAG2, MLXIP, NFATC3,
PRKAG2, TENT5C, UBAP2L, FBXL20, CASP3, VRK2, CTNNA1, KSR1, HRC, ATP5PB, RBBP6, CUL4A, OPN3, DMWD, SDF4, KDM5B, STAT5A, CPSF6, FAM199X, MIMS2, CHKA, SCAF8, TLE1, KBTBD2, ATL2,
UGDH, UBTF, LRRC58, PON2, H6PD, CAMTA1, SAT1, YWHAB, PRAG1, DAG1, TRIM65, DLGAP5, ADCK2, CLIP1, NRARP, SEM1, GLS2, RGCC, FBRSL1, MARCHF7, ADAM15, DVL3, SLC52A2, SPRED1, PSMA4,
TSLIG3C, SLC11A2, ZNF212, PDK3, DMAC2L, RHOBTB2, TSC22D2, RYBP, LRIG2, BMI1, CMTM8, DNAAF1, PLD6, CLDN25, KIF20B, TRAM1, KLHL9, CHPT1, NUP153, SYP, KANSL1, GLG1, ERI2, NEDD4L, MLYCD,
SERTAD2, PANX1, UQCRH, TTC7A, DNAJB14, CUL1, CD55, VASP, PINK1, SLC25A22, PAN3, BCL2, POLK, GRIK4, YKT6, ST3GAL6, NRTN, XKR7, CLCN2, SELENOO, APAF1, FBXO2, LRRC8A, UBN1, GTF2A2,
PXN, UBTD1, BRPF3, RRP15, COA8, ABHD12, EIF2AK4, HP1BP3, RNF146, NPEPPS, SDHAF2, CLTC, STK3, RFLNB, MSL1, ARL6IP4, SHOX2, RPN2, CSNK1G3, PTGS1, GTPBP1, XBP1, SLC60A1, PSMB9, BORCS5,
PHIP, TYW5, MED13L, DRAP1, MED14, ATOSA, KIF7, SMAD5, ZFAND5, LIMD1, ATP2A3, NOP14, MLH1, CSF1, NAA30, MLF2, OTUD1, BLTP3A, CARNMT1, LGALS3, MAP4K3, RPRD1A, NFKB1, ZC3H15, ABHD17C,
EIF5B, FGF11, UBE2D2, RNF166, SNX5, RFX7, STK38, TIPARP, UNC13B, PRXL2C, GATAD2A, PLXNA1, ZC3H7B, GLUL, CSRNP2, CREB1, GPAT4, PAQR8, RCOR3, SIK2, PDK2, ANP32A, RAP1GDS1, MPP3, FUT4,
MFSD2A, MIER3, MIB1, WDR77, SH2B3, ZCCHC2, MPC2, NPPA, PRORP, NUDT3, ESPN, ATP6V1G1, GKAP1, PDE3B, TUBB4B, KLRG2, FAF1, RHOV, DNTTIP1, SERTAD1, TRIM33, MINDY1, GEMIN7, PIGL, SUSD6,
CLCN3, CDKN2C, DHX15, RANBP9, BRWD1, MMS19, GTF2A1, RXYLT1, MAP3K3, TOR1AIP1, PTRH2, MED29, TBPL1, MIR210, CBFA2T2, JUND, SKP1, BMPR1A, E2F8, SMCHD1, GRK4, SMURF2, ZBTB14, CYRIA, VASH2,
EXOSC6, SCARNA13, BBX, OFD1, EEA1, MBOAT7, RASIP1, RHOT1, LARP1B, KDM6A, NR2C1, PSMG2, TMED7, ZDHHC6, EEIG1, MAP2K4, LRP6, SLC12A4, YAF2, MYO1C, KIF3C, HLX, GRAMD4, RNF141, GOLM2,
OTUD7B, SLC25A25, MAP3K5, KPNA3, DDX6, CNOT4, RRBP1, ARF3, SMG1, KLF3, LTK, PPP1R9B, MYBL2, PANK2, ATP10D, SRF, HOXC9, JOSD1, CCNA2, TUT7, MIR3960, ATP13A2, PTTG1IP, GSTCD, TAB2,
PDCL3, MYRF, MAZ, ATP1B3, BMPR2, TTLL11, NLGN2, LMNB1, ELAVL1, ANKRD44, RB1CC1, ARL2BP, CCDC85B, FOXJ3, CDK13, FOXD2, AGO4, TLE3, GLRX3, NCBP2, SRRM1, HMGN2, MRPS18C, NUP160, SEC24B,
DZANK1, CLK3, IRF2BP2, TMCO4, KDM7A, ZFYVE21, SMO, USP9X, ITM2C, GADD45A, SMARCA5, CORO7, ABHD17B, MRPL48, L2HGDH, RNF10, PIGV, CEBPD, BEND3, LSM11, RAI1, EIF1AX, DLEU2, ICA1L, EIF4E2,
OSER1, GPN3, DCAF10, RB1, EIF2A, SLC43A1, EGR1, MAPK14, NCOA2, SEMA4C, RAF1, FGFRL1, YPEL1, HAT1, LOC101928991, INPPL1, HMG20B, SNX13, CAPN2, TTC17, SLC12A7, ENOPH1, PDPR, HDAC1, PSTPIP2,
CAND2, FOXK1, GRAMD1A, MYO19, ESPNL, C19orf12, ZFX, SPSB1, FAM193A, RAB38, TMCO6, C1orf198, SOCS7, ABHD5, CDAN1, SQOR, PTPRE, ZNF385A, USP1, SLC37A2, CLEC4A, B3GLCT, PSMA7, SPPL2A, TAF4B,
HYCC1, PPP3CB, GSDMD, UBE2Q2, MTRES1, STOX1, ACO1, CFL1, ALG13, SNHG10, PLEKHO1, RICTOR, ITPRIPL2, ACER3, VAV2, CATSPER2, CGGBP1, ZC2HC1A, SELENOT, AHNAK, ZC3H12C, SETD7, ZFTRAF1, TEX2, PKDREJ,
INTS12, MBTD1, EI24, DCAF6, RAB15, INVS, SMARCE1, TLCD4, SHANK3, RNASET2, SMARCD3, ADNP, NAA25, PGLS, CPQ, STX6, COMTD1, LRP8, PGM1, NOS1AP, HNRNPLL, ZFC3H1, MYB, SGPL1, ASPHD1,
STAG1, SMAD4, PDE12, B3GNT3, CMTM7, ITPKA, SDC1, UBE2D1, TMCC2, CYP2U1, PHF21B, RPS6KA4, CCDC69, PAQR4, FAM78A, NT5DC1, MFSD11, SS18, SUSD1, TAF5L, ALG10B, ARPC1B, TUT4, CABLES2, SLC37A1,
TCF4, DNMT3A, CERK, NCAPG, KPNB1, MAN1C1, MAN1A1, CRPPA, METTL23, EMD, PXYLP1, UBE2D3, H2AC13, TSHZ1, BAG5, MROH8, B3GALT6, CCNYL1, STOM, RAB11FIP2, HASPIN, SNX18, RREB1, FKBP3, TM7SF3,
EGLN1, UBE2J1, HNRNPDL, SBK1, C17orf75, DGKD, RASSF2, FZD9, EFR3B, BRD3, LEMD3, ZNF407, TRAPPC2, SCAF4, TRMT1, PTEN, WASL, TMA16, DCBLD2, HES6, SNTB2, SCAP, FKBP4, TRIB2, HNRNPAB,
MALT1, SKIC2, EML2, XPO4, NUP210, ADSS2, HIVEP1, NXN, PRKCA, CARHSP1, TRAF3, RASA3, NFIX, CLCN5, H3C2, MSH6, USP6NL, GFOD2, ANKRD37, NGLY1, MACIR, EXOSC8, FOXO4, PSMD14, STT3B,
IER5L, STXBP1, VWA8, CHST11, MRPL58, ELL2, NCS1, EEF2K, PLCB2, VPS36, LRP11, CCDC142, HECTD2, LRPAP1, IQCB1, RCN1, STAU2, TRMU, SYK, RNF103, FOSL2, YTHDF2, AMFR, PLXND1, SAC3D1,
PIAS3, NHERF1, NOCT, TERC, ERN1, PPARGC1B, LASP1, CYP51A1, SLTM, CSRNP1, MTSS2, CCDC92, STK10, MTBP, DOCK7, PTPN9, LRRC14, ARF4, TP53INP2, SPATA13, SLC35D1, TSR3, SLC7A6, GABBR1, ANKRD33B,
TXLNB, GAS2L1, ZNF275, MAIP1, AMD1, SIX2, UBE2K, PTMA, TRPM7, NIPSNAP2, ARID4B, RNF38, TFDP2, ANKRD52, SYNGR2, ARHGAP12, FAM120AOS, EBPL, SORBS1, SIMC1, FNBP1, KLF10, ATXN7L3B, TP53I13, PTPN13,
GDI1, SMOX, TMEM131, TSPAN14, DMXL1, AHCYL2, APPL2, FRMD6, ARFGEF2, SLC27A4, DACT3, L3MBTL3, WDFY3, UNG, ZFHX3, FAM89A, CBARP, SAMTOR, TATDN2, CBX4, WDR53, MTSS1, TMEM123, CTNNBIP1, SNX33,
OGFOD2, NFAT5, VSIG10, AP1S2, SCARB2, ZDHHC2, BIVM, PI4K2B, CTSB, VAMP5, CNOT11, HMGN1, KCNH2, CTNNB1, VDAC3, ALDOA, ITPRID2, EFNA4, DIDO1, TXNDC5, HERC4, ZCCHC24, EIF2B5, TGFA, TMEM229B,
SLC25A37, RASA1, TYRO3, GNG10, PRKAR2B, NUP50, IRAK2, EPHB6, BOD1L1, BAHD1, CRTC3, PNPLA2, SLC25A21, RERE, TBC1D20, DUSP5, CCDC134, TBL1XR1, PACS2, NME3, SEPTIN6, ATP1B2, MBOAT1, KLHL42, PAIP1,
CBLB, MAP3K15, IDH1, SFXN2, HDDC2, FBXW4, RELT, MICU1, GSTZ1, APOO, ZC3H18, GPAT3, CRK, ADAM10, SPATA25, PIEZO1, MAP3K4, DHCR24, ZNF276, DNAJC2, DEXI, ASAP1, MCAT, SEPTIN5, KMT2C,
GALNT1, PTPRN, AP1AR, SLC7A8, CCDC88A, RWDD1, ATN1, PTBP2, CNDP2, ENPP4, ST3GAL1, TSPAN18, PRUNE1, HPRT1, INKA1, HABP4, TTC19, DNAJC1, IGF1R, CENPV, PTGR3, SAP30L, WDR26, HMGXB4, DEPTOR,
ZDHHC18, RNF169, HDGF, FBXL6, CISH, MAST1, PIP5K1B, SLC44A1, PDE9A, FEM1B, E2F5, USB1, LRRC41, FAM171A2, DUSP1, VPS4A, GNPTG, USP47, TMEM65, JAK2, THAP11, TTC7B, EME2, SCAF11, FRAT2,
NVL, FADS2, COXFA4L2, CEBPB, SHOC2, STKLD1, HEG1, ECI1, ASIC4, DMAP1, ALG1, TMEM268, LRBA, OAS2, TPCN1, BIN3, TICRR, AMPD2, SLCO4C1, OSBPL8, FAM120A, KIF1B, SURF4, TMPO, MCU,
SLC39A8, ZDHHC3, CAPZA2, HNRNPA3, JADE2, CTDSPL, SOS1, XYLT1, HACE1, AURKAIP1, CHSY1, PDCD7, DCAF5, VPS37D, ABCB10, STXBP5, TSPAN5, PRDM11, SAMD10, PLPP5, MED26, MARCHF5, CPSF3, LPIN1, ZDHHC14,
LTB, API5, MMP17, DUT, MARCHF3, CCNJ, TPT1, CBLN3, GARS1, INTS10, AKR7A2, ARGLU1, NEURL4, MOB2, GALNT7, SMIM3, PSMC2, RALGPS1, PLXNC1, CYFIP1, NFS1, PFKFB3, CERS1, MAML3, JUP,
PPP4R1, OGFRL1, ABCD3, ADCY9, DGCR8, POC1B, SHB, PAX9, SYPL1, IRF2BPL, B4GALNT1, PSAT1, DRC10, ACAP3, FHIP2B, SAR1A, ISY1, DYRK1A, MXD4, SZRD1, SRSF2, USF2, EID1, SIPA1L1, CDC73,
PAPSS1, UTP18, CDK6, GDA, CEP15, OSTF1, KLHL28, SCRT1, DUSP2, NHSL3, ARID4A, SREK1IP1, BTG1, DENND4C, TAMALIN, BAZ1A, CD47, N4BP2, PARP4, USP24, TATDN3, MAML1, GCLC, KCTD20, SH2D5,
DDI2, CDV3, PHTF2, SMAD3, DGKZ, CAMSAP2, GNAI2, ASAH1, PLEKHF2, RNF14, CAMK1D, HES7, SOS2, PHLPP2, NEK2, TMEM116, NACC1, MTA3, WDR20, SLC37A4, MRPS24, ASF1A, TMBIM1, MED13, PANK1,
TCF12, CHST15, TTL, FNIP2, DNAJB2, DDX51, HEATR6, ETS2, GGPS1, CACNA1G, PCMTD1, ARFGEF1, EZR, IQCE, EIF4G2, PRR3, UBXN2A, CLCF1, CEBPA, INO80D, FNBP4, EIF4G3, CD9, ITGA5, MINPP1,
ABHD15, ANKRD40, TMEM60, TTC9C, KYAT3, PPFIBP1, MAFG, CNOT2, PPP2R5D, N4BP3, CDK9, PPM1E, SLC22A4, HPS6, ETS1, UBE2E3, H2AC7, LGR4, RANBP3, ZMYM2, NAXE, HECTD1, GLYR1, RHD, SKIDA1,
DOCK8, NSMCE4A, ANKMY2, SLC35E3, HMOX1, IL10RB, HNRNPUL1, SETD5, GDF1, FAM216A, USP28, EHD1, DCAKD, H3C4, TAPT1, CCDC50, SEC22A, RAB43, PIM1, ZFTA, INPP5A, NAA16, MAN2A2, EXT1, HAPSTR1,
PRDM15, NFE2, ITGAV, ID3, H3C10, PCNX1, NOL4L, DLD, KATNBL1, NR2C2, IER5, SESN2, RALGAPA1, TMEM64, ASPH, RDX, ABCA1, PWWP2A, METAP1, FXR1, C6orf47, GRK6, DNAJC3, ABCC4, UBE3A,
PWWP3B, DIPK2A, ITPR1, HNRNPK, CCNE1, SIAH2, HERPUD2, MIR760, TFEB, FOXK2, BZW2, HEY2, TXNDC11, RNF2, CTBP2, STIM2, PODXL, SAPCD2, UBALD1, THAP2, IMPA2, NLRX1, SCYL1, NSL1, CDC42BPA,
PIGS, CSK, CLIC4, CCDC88C, DCUN1D2, NELFE, RASSF3, ZDHHC20, MFSD6, RNF6, FRS3, ADGRG5, LNPEP, PAXBP1, PCGF2, LTBR, ZNF282, SKA3, SGTB, LRRC8D, CD24, KHNYN, GNPTAB, RNF185, SUFU,
FBXO28, WDR82, KLF11, PSMD3, DAPK2, CDR2L, KIFC2, FDX1, ACTN1, TSN, ACVR2A, RNASEH2C, LEO1, ANKRD50, SNTA1, PXK, KBTBD8, IFNGR1, ELF1, ATP2A2, ATG12, ZNF398, CREBZF, CCDC71L, GIT2,
HIC1, AP3B1, CEP57, RAB5A, CNNM3, RBBP4, MXRA7, SLAIN2, COX4I1, MGAT4B, KANK2, MIRLET7I, CCDC9B, MOB1B, MAB21L4, BAG3, SLC25A4, YY1, CYSTM1, BAIAP2, TPRN, TMEM121B, CDKN1B, ZBTB1, RCN2,
ETNK1, HSF4, DPY19L4, ADAP1, ECPAS, PEAR1, MYC, PTMS, SEC63, FAM3C, POGLUT2, RHOG, CAPZB, SMPD3, NDEL1, ELOA, PTPRU, ZNF281, FAM76B, MAP4, ERICH6, MISO1, MIR762, MACO1, AXIN1,
OXCT1, H3-3A, CIB1, SOCS3, TCTA, H3-3B, ENTPD5, MEIS2, FRS2, INO80, GSK3A, LDLRAD3, NFAM1, RTN4RL1, PHLDB3, PLEKHM2, XPO6, VAT1, KAT6A, ARHGAP21, SLC6A9, WEE1, NANOS1, MINDY3, PLA2G12A,
PARM1, DYNC2I2, AFF1, ZDHHC17, TRIM58, LRRC24, EPC2, UAP1, P2RX7, TBCC, NEUROG2, NMRK1, SLC25A10, SIX5, CBX6, SLC2A8, DDHD1, NIPBL, GCFC2, STK24, ACTR1A, HACD2, P2RY1, KPNA4, SLC22A23,
XXYLT1, GYG1, SERP1, MFF, SLC12A2, RCOR1, RAB6A, SNRPB, LRP5, VPS9D1, HIPK3, NTN3, RMRP, ZFP36L2, HOMER1, GATAD1, CCL25, PDIA3, SLC35A3, ATRNL1, CREB3L1, VKORC1L1, WIPF1, NCKAP1, NLN,
MIR2861, H3C6, GCH1, FA2H, KDM2A, USP25, ARID2, ATP1A1, NIN, SRM, PLD2, MEGF9, DGKQ, HNRNPUL2, MARS2, ARID1A, ITPR2, MVB12B, SLMAP, LRFN4, SLC49A4, VEZT, PDLIM7, FAM43A, AZIN2,
ACVR2B, CCNO, SMYD2, IL6ST, SVIP, STRN3, FBXO22, RBM6, ADAM22, GPHN, SAP130, DNM1L, CUX1, VEZF1, PIF1, KLHL15, ARHGEF25, MAN2A1, NKAPD1, DEK, SLC38A5, TRIM26, KEAP1, DTWD2, FUT8,
C2CD2, ABAT, GAREM1, TESK2, CCNK, USP7, FOXP4, MEIS1, PPTC7, TSEN54, AP3S1, MAP3K1, BAHCC1, PPP2R5A, SLC4A11, CYSLTR1, SPEN, PAPSS2, CNPPD1, TLE2, NOA1, MBTPS2, FEM1C, DHRS13, H3C1,
SPRYD7, PRKAR2A, SHLD2, CYFIP2, TRAPPC9, TOGARAM1, HHAT, NDFIP1, ALPK3, ZNF451, ENHO, SLC15A4, DPF1, HOMER3, SEC24A, ACSL3, PKD1L3, VEGFA, CAMKV, C15orf61, IZUMO1, MACROH2A1, SLC9D1, GABARAPL2, ATG2A,
SLC45A3, KCNH4, XRCC3, EPB41L2, VDAC1, FAM117B, WWC2, CUL3, FZD7, NRDC, SYNC, DENND1B, RPS6KA3, DIP2B, H2AC1, RIF1, FBXO11, ARID1B, MSANTD2, PPM1B, KAT2B, DESI2, DOP1B, SECISBP2L, LRRC8B,
RAB5IF, BCOR, RNF130, SYNGR1, KBTBD7, KCTD18, TMCC3, H2BC7, ATP23, KMT5B, EVA1B, LACTB, LEMD2, ILKAP, CUEDC1, GPR146, ATXN7, CMTM3, GRSF1, KAT6B, POLR2H, SH3RF1, GNG12, MRPS30, RHOQ,
GPCPD1, PPP1R1B, MOB3B, NIPA2, NKPD1, PARP12, BACH1, MDP1, PTP4A1, KLHL12, TMED2, SSBP2, CEP63, AGGF1, NECTIN1, PITPNC1, ULK1, SEZ6L2, FBXW7, MTOR, ANKRD13A, HELQ, ATP11A, SLC6A8, FLI1,
PDLIM5, GRK2, FBXO21, ZMIZ1, ATL3, TBC1D5, NCOA7, SCRT2, FBXO45, SLC2A1, KLF5, SSBP3, GBE1, ARHGEF1, SLC35B2, ZBTB8A, TP53RK, CASKIN2, ENDOD1, CACNB3, INHBE, RNPEPL1, PTPDC1, STRIP2, SNX9,
ERF, CTCF, EFNB1, MXRA8, POU4F1, AGRN, RAB39A, WBP4, C9orf85, HOXC10, LRRC75A, PHF21A, JMJD6, GNB1, H2AC12, TACC1, DYRK2, TNIK, SEMA3F, FCHSD1, MAP2K1, BET1L, PTBP3, H2AX, RIC8A,
NAB2, SGMS1, PIGW, ANP32B, CDC42SE2, NOS3, GLMN, AP4S1, FOXJ2, NR2F1, POM121, SEC14L2, TLK2, TXNDC9, KLHL23, ZEB1, IRF2, CWC27, GRHL1, KCNH6, CD81, AHCTF1, FAM227B, FMNL1, OTUD4,
KLHL2, PLEKHH1, SRCIN1, CORO1C, EIF4EBP2, ITGB1BP1, DIS3L, EGR2, PHF6, DNAJC24, LIN9, MGAT2, SENP2, MBOAT2, EVA1C, LRRC8C, AFG3L2, SMARCA2, SSH1, NCF1, CBX2, CAB39, RHOT2, VMP1, GLIS2,
PIK3R1, SKI, USP3, PHF20L1, AP5B1, ARHGAP26, LRRC1, C3orf80, UTP14C, HSD17B8, BCL10, PAWR, MOSMO, ATMIN, PEX6, MXI1, TAF5, F2R, LRCH3, SLC25A40, SON, BBOF1, ZNF496, SLC7A11, UBE2I,
RASL10A, ARFGAP2, CITED4, LPCAT4, REV1, NCKIPSD, ANKLE2, SPRY4, MAFF, RYK, FBLN2, VOPP1, DPY19L1, MAN1A2, CASC3, MRPL13, HNRNPD, PATZ1, BMP1, KIAA0930, TAF10, DPF3, C2CD2L, MANBAL, PCBP1,
USP30, MYL12A, TWSG1, CECR2, ATP2B1, MARK4, AVEN, SEPTIN8, SENP6, TNPO1, ERMP1, TSC22D3, SPTLC2, PHF2, RNF19B, ADORA2B, WIZ, LMO4, DTX4, TBC1D12, ZNF236, C5orf24, SOCS6, FBXL14, SCAND1,
GART, HMCES, H3C7, LDB1, RUFY2, PIK3C2B, TRAFD1, MAPK9, ZFP91, MCM6, RUMY1, LONRF1, ARIH1, TSPAN33, CELF6, ITM2B, ZNF267, PELI1, BICDL1, ATP11B, APC, HECW1, SH3BP5, ARPC5L, FRAT1,
PIAS2, NRBP2, SPAST, HSPBAP1, MAPKAPK5, IQGAP1, DUSP16, TMTC4, RALGDS, BBIP1, UPF1, DMPK, LRP12, PER2, PIKFYVE, HROB, SLC25A33, RASA2, CNBD2, FGFR3, LSM14A, PLEKHM1, CGAS, PLEKHA3, LOC81691,
H2BC13, SLC4A7, RALY, GPC4, MKLN1, H2BC12, INTS8, SUMO1, RAB2A, SYDE2, CDS2, CIC, TRPM4, CHCHD5, MKI67, RAB10, RECQL4, AUH, EEIG2, DEF6, MRPL57, THAP1, BCL2L11, TMEM131L, MEX3C,
SIRT1, CPEB4, KRAS, MGME1, PHC3, PLEKHG3, FOXC2, HTATIP2, TMEM121, EXOC6B, BHLHE40, PCID2, MEX3B, CBR1, AFG2B, NUMBL, FGFBP3, FAM241B, TBCA, SLC30A1, TRIP12, DNAJC21, SPIRE2, HSDL1, PIP4K2A,
KDM2B, RC3H1, PTCH1, NRF1, PAF1, PRRC2B, EP400, EDA, NUDT16, EMC8, RCOR2, MPP7, STAT5B, MARVELD1, PBRM1, AGPAT5, MON2, NRIP1, CARMIL1, FLVCR1, MICU3, PPP2R2A, NFE2L2, NUAK1, RNF149,
FAM133B, ASXL2, FZD5, PARP2, ITCH, KCTD6, PHLDA1, LFNG, CBLL1, FMR1, MARCKSL1, OLFM2, TOP1, PFN2, NCOR2, BMAL1, CDK5RAP1, PCBD2, MGAT5, SELENON, CARMIL3, EIF2B3, CCDC74A, ALDH9A1, AMPD3,
CBFB, BAZ2B, ITSN2, PPP1R3E, EPN2, MIR219A1, CYB561, TECPR1, PURB, RMI1, ICMT, RNPEP, EPS15, ERBIN, GCN1, GPD2, GALNT4, TNK2, RPAP2, ATXN1, CFAP298, RTKN, JDP2, KLF13, DBF4,
TOR1AIP2, CHD4, DCUN1D1, PCM1, STC2, RNF216, IRF2BP1, MAD2L2, GNL1, CCNC, PHLDB1

Set: UBTF_MEL cell line_mm9_1
